Term: foot
Species: Homo sapiens
Database: TISSUES (Jensen lab), knowledge channel; confidence from 1 to 5
Description: 1: The terminal part of the vertebrate leg upon which an individual stands. 2: An invertebrate organ of locomotion or attachment; especially: a ventral muscular surface or process of a mollusk.
Identifier: BTO:0000476
Parent terms: is a limb; part of leg
Child terms with annotated genes: foot sole (1)
Aspect: BrendaTissueOBO

Genes annotated directly (1):
- KRT9 (keratin 9): confidence 4, UniProtKB-RC
